# N-acetylglucosamine metabolic process

Organism: Homo sapiens
Source: Harmonizome dataset GO Biological Process Annotations 2023
Set type: biological process
Association: gene-biological process associations from curated gene annotations
Measurement: association by literature curation

The chemical reactions and pathways involving N-acetylglucosamine. The D isomer is a common structural unit of glycoproteins in plants, bacteria and animals; it is often the terminal sugar of an oligosaccharide group of a glycoprotein. (Gene Ontology, GO_0006044)

Genes (16):
- AMDHD2 (amidohydrolase domain containing 2)
- CHST1 (carbohydrate sulfotransferase 1)
- CHST2 (carbohydrate sulfotransferase 2)
- CHST3 (carbohydrate sulfotransferase 3)
- CHST4 (carbohydrate sulfotransferase 4)
- CHST5 (carbohydrate sulfotransferase 5)
- CHST6 (carbohydrate sulfotransferase 6)
- CHST7 (carbohydrate sulfotransferase 7)
- EXTL2 (exostosin like glycosyltransferase 2)
- GNPDA1 (glucosamine-6-phosphate deaminase 1)
- GNPDA2 (glucosamine-6-phosphate deaminase 2)
- LARGE1 (LARGE xylosyl- and glucuronyltransferase 1)
- MGAT3 (beta-1,4-mannosyl-glycoprotein 4-beta-N-acetylglucosaminyltransferase)
- NAGK (N-acetylglucosamine kinase)
- OGA (O-GlcNAcase)
- RENBP (renin binding protein)

Link: http://amigo.geneontology.org/amigo/term/GO_0006044
